spermidine binding
Gallus gallus, Gene Ontology annotations

Binding to spermidine, N-(3-aminopropyl)-1,4-diaminobutane.

Identifier: GO:0019809
Parent terms: is a polyamine binding; is a cation binding
Aspect: molecular function
Evidence codes: IBA biological aspect of ancestor

Genes annotated directly (1):
- SAT1 (spermidine/spermine N1-acetyltransferase 1): enables, IBA
